Organism: Saccharomyces cerevisiae S288C
Source: Gene Ontology annotations
Aspect: biological process
Evidence codes: IMP mutant phenotype

Genes annotated directly (2):
- THO2 (Tho2p): involved in, IMP PMID:27251550
- THP2 (Thp2p): involved in, IMP PMID:27251550

GO term: cellular response to azide
Any process that results in a change in state or activity of a cell (in terms of movement, secretion, enzyme production, gene expression, etc.) as a result of an azide stimulus.
Identifier: GO:0097185
Parent terms: is a response to azide; is a cellular response to nitrogen compound
